# PMC5719420-41467 2017 1573 MOESM4 ESM.xlsx-DOWN-Ensembl Gene ID

Organism: Homo sapiens
Source: Enrichr library Rummagene signatures
Set type: gene sets mined from supplementary tables of open-access papers
Resource: https://rummagene.com/

Labelled down (155):
ASRGL1, SSX4, MCF2, NFIA, LRRC37A2, ZNF268, RFPL1, SLC6A8, SSX3, LUM, SSX9P, CTH, SSX5, CYSLTR2, INKA1, SLC35A1, ACOT2, TYW5, DNAL1, CDCP2, NSG1, ZBTB18, ELOVL6, RFPL4A, OR2A2,
DEFB131B, GALNT3, ZNF493, TYW1, SYS1, LAMA4, GPRC5B, ACSM2A, HOXD1, CDKL2, FEZ1, RFPL4AL1, RHOJ, FSTL1, LRRC37A3, B3GLCT, DHFR2, STK32A, ZNF426, AK1, SSX8P, LRRC37B, SSX2, TYW1B, CYP2D7,
LRRC37A, GCLC, CYP2A7, INPP4A, ZNF32, GPR85, PLA1A, SSX6P, SSX1, LYPLA1, ABCB10, PIR, CDH1, RMND5A, HIBCH, DCT, KBTBD7, HMGN5, EDNRB, FUNDC1, WDR4, SLC38A8, DHFR, SLC19A3, EPHA5,
RFPL2, ZNF582, MET, TMEM204, ACOT1, COL14A1, SOX7, RBM43, IFITM3, SEPTIN6, ITK, SETD7, STRIP1, ZNF729, EPM2AIP1, TM4SF19, MAP3K13, ALDH9A1, BDKRB1, CYP27A1, SLC45A2, KLHL28, NRG3, PGGT1B, ZNF99,
CYP2D6, ABCB5, FNIP2, ACSM2B, PDE3A, LINS1, ZNF91, RPS3A, RGL1, PKNOX2, ZNF107, SCRT2, NKIRAS1, CYP2A6, ZNF208, HAS2, PLCL1, MORC1, RFPL3, OR10A2, ZNF600, SSX4B, KLHL41, DEFB131A, RCBTB2,
TYRP1, UTS2B, PPEF2, ZDHHC14, MAP2K4, CNPY2, CYP2A13, WDR55, ZNF484, VANGL2, NMRK1, SEMA6D, RHOQ, OR10A5, IFITM2, ETFDH, TMEM128, ST6GALNAC3, PAQR8, SSX7, SSX2B, CNEP1R1, MPZL1, CFAP61, L3MBTL3,
TRPM1, CPN1, CA14, MTLN, EPHA4

Study: PMC5719420
